# Pou4f1 (POU domain, class 4, transcription factor 1)

Organism: Mus musculus
Source: TFLink, small-scale evidence

Targets (8):
- Bax (BCL2-associated X protein): inferred by curator [TRRUST]; PMID 18421303, 29087512, 17145718
- Bcl2 (B cell leukemia/lymphoma 2): inferred by curator [TRRUST]; PMID 12431761, 29087512
- Bcl2l1 (BCL2-like 1): inferred by curator [TRRUST]; PMID 12431761, 29087512
- Cdkn1a (cyclin dependent kinase inhibitor 1A): inferred by curator [TRRUST]; PMID 29087512, 18421303
- Pmaip1 (phorbol-12-myristate-13-acetate-induced protein 1): inferred by curator [TRRUST]; PMID 15598651, 29087512
- Pou4f2 (POU domain, class 4, transcription factor 2): inferred by curator [TRRUST]; PMID 11172005, 29087512
- Runx3 (runt related transcription factor 3): inferred by curator [TRRUST]; PMID 20096094, 29087512
- Syt1 (synaptotagmin I): inferred by curator [TRRUST]; PMID 17668438, 29087512
